Organism: Homo sapiens
Source: DisGeNET, curated associations
Class: Finding

Associated genes (4):
- L1CAM (L1 cell adhesion molecule): score 0.30; CTD; 1 papers
- SOD1 (superoxide dismutase 1): score 0.30; CTD; 1 papers
- MSL3 (MSL complex subunit 3): score 0.30; CTD; 1 papers
- TTC19 (tetratricopeptide repeat domain 19): score 0.30; CTD; 1 papers

Disease: Spastic gait
UMLS: C0231687
